# phosphatase binding

Organism: Macaca mulatta
Source: Gene Ontology annotations
Aspect: molecular function
Evidence codes: IBA biological aspect of ancestor; IEA electronic annotation; ISS sequence or structural similarity

Binding to a phosphatase.

Genes annotated directly (1):
- MAGI2 (membrane associated guanylate kinase, WW and PDZ domain containing 2): enables, IEA; ISS

Genes annotated directly: enables, IEA (40):
- CEP192 (centrosomal protein 192)
- CHCHD3 (coiled-coil-helix-coiled-coil-helix domain containing 3)
- CNST (consortin, connexin sorting protein)
- CRY1 (cryptochrome circadian regulator 1)
- CRY2 (cryptochrome circadian regulator 2)
- CSRNP2 (cysteine and serine rich nuclear protein 2)
- CTNNB1 (catenin beta 1)
- CTNND1 (catenin delta 1)
- DLG1 (discs large MAGUK scaffold protein 1)
- DLG3 (discs large MAGUK scaffold protein 3)
- DZIP3 (DAZ interacting zinc finger protein 3)
- ELL (elongation factor for RNA polymerase II)
- FCRL3 (Fc receptor like 3)
- FCRL6 (Fc receptor like 6)
- MAPK1 (mitogen-activated protein kinase 1)
- MAPK3 (mitogen-activated protein kinase 3)
- MAST2 (microtubule associated serine/threonine kinase 2)
- NFATC2 (nuclear factor of activated T cells 2)
- NHERF1 (NHERF family PDZ scaffold protein 1)
- NHERF2 (NHERF family PDZ scaffold protein 2)
- PPP1R11 (protein phosphatase 1 regulatory inhibitor subunit 11)
- PPP1R18 (protein phosphatase 1 regulatory subunit 18)
- PPP1R35 (protein phosphatase 1 regulatory subunit 35)
- PPP1R36 (protein phosphatase 1 regulatory subunit 36)
- PPP3R1 (protein phosphatase 3 regulatory subunit B, alpha)
- PTPA (protein phosphatase 2 phosphatase activator)
- RCAN3 (RCAN family member 3)
- SBF2 (SET binding factor 2)
- SH2D4A (SH2 domain containing 4A)
- SH3RF2 (SH3 domain containing ring finger 2)
- SH3YL1 (SH3 and SYLF domain containing 1)
- SMAD2 (SMAD family member 2)
- SMAD3 (SMAD family member 3)
- SPRED1 (sprouty related EVH1 domain containing 1)
- SYK (spleen associated tyrosine kinase)
- TERF2IP (TERF2 interacting protein)
- TPRN (taperin)
- TSC2 (TSC complex subunit 2)
- WNK1 (WNK lysine deficient protein kinase 1)
- ZBTB1 (zinc finger and BTB domain containing 1)

Genes annotated directly: enables, IBA; IEA (4):
SAXO4, PPP1R27, SFI1, TRPC4AP

Further genes annotated to more specific terms (99):
PPP6R1, STRN, PPP1R3C, FLT4, SHOC2, AP3B1, CDH2, DAB2IP, CDC27, RPA2, HSP90B1, FBXL2, ANAPC4, SKAP1, STRN4, AKAP5, CSF1R, BCL2, STAT6, MFHAS1, BOD1, MAPK8, LCK, MARK3, PPP1R15B,
MTMR4, RACK1, ATP2B4, MAPK14, STAT3, CLEC12B, ANKLE2, ROS1, EIF2AK3, FER, SOD1, PIK3R2, PPP1R15A, STX17, SMG5, MET, CD33, DYNLT4, SLC9A1, TRAF2, YWHAZ, CTTNBP2NL, PPP1R3B, SMTNL1, MTMR3,
SNX3, ANAPC7, PPP1R3D, KIFAP3, TRAF3, KCNN4, KCNQ1, PIK3R1, ANAPC5, STRN3, VRK3, CD22, PPP6R2, STYXL1, EGFR, LGALS3, SPHK1, ITGA1, CDKN1B, MAP3K5, PPP1R10, JUP, PPP6R3, NEK2, MTMR9,
PPP3CB, ANK1, FCRL2, NFATC1, PPP1R3A, PHACTR4, CDH5, IQGAP1, PTPRT, MVP, PPP1R3F, TP53, GNA12, AMBRA1, TBK1, PPP1R3G, VCP, ARPP19, PDLIM4, TMEM86B, GRB2, JAK1, PPME1, PPP1R3E

Identifier: GO:0019902
Parent terms: is a enzyme binding
Child terms with annotated genes: protein phosphatase binding (105)
